Organism: Homo sapiens
Source: Probes & Drugs

Targets (5):
- BLK (BLK proto-oncogene, Src family tyrosine kinase): covalent; biochemical pActivity 6.53
- BMX (BMX non-receptor tyrosine kinase): covalent; biochemical pActivity 7.73
- BTK (Bruton tyrosine kinase): covalent; biochemical pActivity 7.61
- JAK3 (Janus kinase 3): covalent; biochemical pActivity 6.01
- MTOR (mechanistic target of rapamycin kinase): biochemical pActivity 7.5

Compound: PD135173
